Organism: Mus musculus
Source: Gene Ontology annotations
Aspect: molecular function
Evidence codes: IEA electronic annotation

Genes annotated directly (1):
- Pipox (pipecolic acid oxidase): enables, IEA

Further genes annotated to more specific terms (2):
- Paox (polyamine oxidase (exo-N4-amino))
- Smox (spermine oxidase)

GO term: oxidoreductase activity, acting on the CH-NH group of donors, oxygen as acceptor
Catalysis of an oxidation-reduction (redox) reaction in which a CH-NH group acts as a hydrogen or electron donor and reduces oxygen.
Identifier: GO:0016647
Parent terms: is a oxidoreductase activity, acting on the CH-NH group of donors
Child terms with annotated genes: sarcosine oxidase activity (1); polyamine oxidase activity (2); L-pipecolate oxidase activity (1)
